# FNIP-folliculin RagC/D GAP

Organism: Drosophila melanogaster
Source: Gene Ontology annotations
Aspect: cellular component
Evidence codes: IBA biological aspect of ancestor

A heterodimeric complex that functions as a GTPase-Activating Protein (GAP) Complex for members of the Rag family of GTPases. In the budding yeast, this complex contains Lst4 and Lst7, while the orthologous mammalian complex contains follicular (FLCN) and either follicular interacting protein 1 (FNIP1) or FNIP2.

Genes annotated directly (1):
- BHD (Birt-Hogg-Dube): part of, IBA

Identifier: GO:1990877
Synonyms: BFC complex; FLCN-FNIP1 complex; FLCN-FNIP2 complex; FNIP-Folliculin RagC/D GAP complex; Lst4-Lst7 complex
Parent terms: is a GTPase activator complex
